retina gliosis
Rattus norvegicus, Rat Genome Database, Mammalian Phenotype annotations

increased proliferation of neuroglia in a damaged area of the retina that may lead to the formation of scar tissue

Identifier: MP:0009392
Synonyms: retinal gliosis
Parent terms: is a abnormal retina morphology

Genes whose perturbation gives this phenotype (1):
- Wfs1 (wolframin ER transmembrane glycoprotein): PMID:28860598
